# histone demethylase activity (h3-k36 specific)

Organism: Homo sapiens
Source: Harmonizome dataset GO Molecular Function Annotations
Set type: molecular function
Association: gene-molecular function associations from curated gene annotations
Measurement: association by literature curation

Catalysis of the reaction: histone H3 N6-methyl-L-lysine (position 36) + alpha-ketoglutarate + O2 = succinate + CO2 + formaldehyde + lysine. This reaction is the removal of a methyl group from lysine at position 36 of the histone H3 protein. (Gene Ontology, GO_0051864)

Genes (7):
- KDM2A (lysine demethylase 2A)
- KDM2B (lysine demethylase 2B)
- KDM4A (lysine demethylase 4A)
- KDM7A (lysine demethylase 7A)
- KDM8 (lysine demethylase 8 (putative))
- PHF8 (PHD finger protein 8)
- RIOX1 (ribosomal oxygenase 1)

Link: http://amigo.geneontology.org/amigo/term/GO:0051864
